Organism: Mus musculus
Source: Gene Ontology annotations
Aspect: biological process
Evidence codes: IBA biological aspect of ancestor; IDA direct assay; IEA electronic annotation; IMP mutant phenotype; ISO sequence orthology

Genes annotated directly (6):
- Six1 (sine oculis-related homeobox 1): involved in, IDA PMID:20696153
- Cflar (CASP8 and FADD-like apoptosis regulator): involved in, IMP PMID:21364645
- Angpt1 (angiopoietin 1): involved in, IEA; ISO
- Paxbp1 (PAX3 and PAX7 binding protein 1): acts upstream of or within, IMP (regulates skeletal muscle satellite cell proliferation) PMID:22862948
- Myog (myogenin): involved in, IMP PMID:21465538
- Ppard (peroxisome proliferator activator receptor delta): involved in, IMP PMID:22040534; IBA

Further genes annotated to more specific terms (7):
- Akirin1 (akirin 1)
- Ephb1 (Eph receptor B1)
- Fgf2 (fibroblast growth factor 2)
- Jak2 (Janus kinase 2)
- Mstn (myostatin)
- Six5 (sine oculis-related homeobox 5)
- Stat3 (signal transducer and activator of transcription 3)

GO term: regulation of skeletal muscle satellite cell proliferation
Any process that modulates the frequency, rate or extent of skeletal muscle satellite cell proliferation.
Identifier: GO:0014842
Parent terms: is a regulation of skeletal muscle cell proliferation
Regulates: regulates skeletal muscle satellite cell proliferation
Child terms with annotated genes: growth factor dependent regulation of skeletal muscle satellite cell proliferation (1); negative regulation of skeletal muscle satellite cell proliferation (4); positive regulation of skeletal muscle satellite cell proliferation (2)
